Organism: Homo sapiens
Source: Probes & Drugs

Targets (12):
- ABCC2 (ATP binding cassette subfamily C member 2): biochemical pActivity 5.9
- CASP3 (caspase 3): antagonist
- GUSB (glucuronidase beta): biochemical pActivity 4.01
- HMGB1 (high mobility group box 1): biochemical pActivity 4.06
- HSD11B1 (hydroxysteroid 11-beta dehydrogenase 1): inhibitor, antagonist; cellular pActivity 8.0
- HSD11B2 (hydroxysteroid 11-beta dehydrogenase 2): cellular pActivity 9.15
- LPL (lipoprotein lipase): inducer
- SLCO1B1 (solute carrier organic anion transporter family member 1B1): inhibitor; cellular pActivity 4.8
- SLCO1B2: cellular pActivity 5.21
- SLCO1B3 (solute carrier organic anion transporter family member 1B3): inhibitor; cellular pActivity 4.9
- TNF (tumor necrosis factor): antagonist
- UIDA: biochemical pActivity 4.92

Compound: glycyrrhizic acid
